hsa-miR-106a
Homo sapiens, Harmonizome dataset TargetScan Predicted Nonconserved microRNA Targets

Link: http://www.targetscan.org/cgi-bin/targetscan/vert_70/targetscan.cgi?mirg=hsa-miR-106a
Set type: microRNA
Association: target gene-microRNA associations predicted using nonconserved miRNA seed sequences
Measurement: association by computational motif search

Genes (349):
CERCAM, NR2E3, STARD8, TRDN, AUNIP, DUSP18, KAZN, C2CD4A, ATP12A, CNRIP1, TGM2, GPATCH2, RBM34, MCHR2, BTN3A1, WWP2, MRPL24, LIN7B, GLO1, ZIM3, C18orf32, MAP10, VPS53, MMP3, OLIG1,
FGL2, LMOD3, CHP2, ITSN2, TM2D2, AP4S1, CYP2U1, CNTNAP3B, SUSD1, RNF11, AGTPBP1, GABRA1, MUC17, BBIP1, CNTNAP3, SPACA4, SDC2, MMAA, SLC12A3, AGFG1, SGMS1, KLHL2, GBP3, PPP2R1B, ZSCAN26,
RPL17-C18orf32, GINS4, GCA, MIOS, RCCD1, ADAMTSL5, TRIM55, XIRP2, ABT1, MTPAP, PNPO, FIGNL1, MRPL43, SERF1B, LSM5, CEP70, NIPA1, RNASEL, SFR1, REEP5, SERF1A, CXCL6, C9orf72, ERAP1, VSX1,
NMUR2, MRGPRX3, DPYD, VCPKMT, FKBP5, PKHD1, BCL2L15, SYT10, LTV1, ZNF74, PTH, PDE1B, PNPLA4, CLEC4D, SLC11A1, TMEM138, STOM, TBC1D8B, PCDHAC1, CAAP1, COX8C, NR2C2AP, RD3, AGGF1, TMEM192,
TRAF4, COMMD6, SYT16, PSG3, PCDHA5, NPHP3, FAM53A, SLC2A2, C8orf34, ANTXR1, PCDHAC2, PCDHA4, PCDHA7, FNBP1L, PCDHA6, PCDHA1, PCDHA3, PCDHA2, PCDHA8, PCDHA9, DLEC1, PCDHA10, PCDHA11, PCDHA12, PCDHA13,
NXF1, FBXO31, GNB4, PXDN, SCLT1, C1orf52, MED17, CASP8, SENP1, RPGR, CLEC12B, DPY19L3, CNTN3, MSTO1, ADAT2, PEX16, RBM12B, ABCA10, FBXL22, VWA8, LONP2, PCDH15, CTSK, SZT2, KLK7,
ZKSCAN4, KCNH8, RNH1, HIP1R, MPZL2, SHTN1, CTAGE4, TMEM154, EDA2R, TRIM22, ABCG2, CTAGE9, ALG6, CTSS, EPHA5, EIF2S1, ARHGAP5, PATE2, GALNT3, GNPDA2, IHO1, MYO5C, GGCX, ENSA, IFIT5,
F2RL3, GNPTAB, C21orf58, RPS6KA5, KRT23, APRG1, GPCPD1, ARSL, ESR1, MSR1, PIGM, NFE2L1, UTS2B, CTAGE6, PON2, BUD23, CLXN, CNOT4, CAMK2N1, UFD1, NLRP3, KRT76, BCL10, PUDP, FCMR,
LIAS, ZBTB38, OLFM3, NPL, ARL13B, PDZD11, SDHAF2, NAPEPLD, GOLM1, UCP3, ESS2, CMTR2, ANGEL2, NOSTRIN, TEX56P, SPECC1, PRDM6, APBB2, TNFRSF10B, ZNF12, MLC1, DORIP1, HTR5A, NSD2, ADHFE1,
BDH1, C6orf141, PAF1, SUGP2, DMP1, LRRC10, APOBEC4, CPNE1, CYP4V2, SCARA5, PELO, AGTR2, SRGAP2, PF4V1, DNAH12, FBXL5, RSAD2, TCEAL7, MMP23B, UBE2B, MAGI3, SART1, MYO10, C16orf89, MYO19,
ZNF239, SMAD1, EIF5A2, OR2W5, COA5, FBLN1, CYP4F3, FIBIN, FBXO40, ATP8B1, PPP3CA, ITPRID2, SLK, ZNF671, USP47, INPP5F, ZFP3, ATP2B1, AGA, SCN2B, ZNF445, LAMTOR5, METTL14, BRWD1, RNASEH2B,
KMT5B, MICU3, SPARC, HRH4, CCDC137, RASSF6, BTN3A2, H2AJ, MAN1C1, OR7D2, SLC35F5, SLTM, SEMA4D, USP9X, CCP110, CHRNA7, AHCTF1, SCRN3, CHRFAM7A, PTGES3, PLEKHG7, UBE3A, GMEB1, PTGER3, PAG1,
C11orf58, NFATC2IP, PKMYT1, SPIDR, DCUN1D5, GPR26, RFXAP, STBD1, AOPEP, LINC01565, HESX1, ABRA, KIF14, PDGFD, HNF4G, STK33, STK11IP, DHRS12, GIPC2, CORIN, TMEM220, PTGER4, NUTM2G, CYBRD1, FAM110C,
KIAA0319, IPO8, ZNF473, HARS1, P2RY6, CLSTN1, LRRC45, ANKRD28, RBBP7, GPKOW, ADARB1, S1PR2, WDR33, DNM1L, C8A, NIBAN1, LHFPL3, GUCY1A1, C3orf52, MOG, EEPD1, KBTBD8, MVK, AADAC
